Organism: Homo sapiens
Source: Enrichr library BioPlanet 2019
Set type: genes taking part in a curated pathway
Resource: https://tripod.nih.gov/bioplanet/

Genes (43):
- ADAM17 (ADAM metallopeptidase domain 17)
- CISH (cytokine inducible SH2 containing protein)
- CSH1 (chorionic somatomammotropin hormone 1)
- GH1 (growth hormone 1)
- GH2 (growth hormone 2)
- GHR (growth hormone receptor)
- GRB2 (growth factor receptor bound protein 2)
- HNF1A (HNF1 homeobox A)
- HRAS (HRas proto-oncogene, GTPase)
- INS (insulin)
- INSR (insulin receptor)
- IRS1 (insulin receptor substrate 1)
- IRS2 (insulin receptor substrate 2)
- JAK2 (Janus kinase 2)
- LYN (LYN proto-oncogene, Src family tyrosine kinase)
- MAP2K1 (mitogen-activated protein kinase kinase 1)
- MAPK1 (mitogen-activated protein kinase 1)
- MAPK3 (mitogen-activated protein kinase 3)
- PIK3CA (phosphatidylinositol-4,5-bisphosphate 3-kinase catalytic subunit alpha)
- PIK3CG (phosphatidylinositol-4,5-bisphosphate 3-kinase catalytic subunit gamma)
- PIK3R1 (phosphoinositide-3-kinase regulatory subunit 1)
- PLCG1 (phospholipase C gamma 1)
- PRKCA (protein kinase C alpha)
- PRKCB (protein kinase C beta)
- PRL (prolactin)
- PRLR (prolactin receptor)
- PTPN1 (protein tyrosine phosphatase non-receptor type 1)
- PTPN6 (protein tyrosine phosphatase non-receptor type 6)
- RAF1 (Raf-1 proto-oncogene, serine/threonine kinase)
- RPS6KA1 (ribosomal protein S6 kinase A1)
- SH2B1 (SH2B adaptor protein 1)
- SHC1 (SHC adaptor protein 1)
- SLC2A14 (solute carrier family 2 member 14)
- SLC2A4 (solute carrier family 2 member 4)
- SOCS1 (suppressor of cytokine signaling 1)
- SOCS2 (suppressor of cytokine signaling 2)
- SOCS3 (suppressor of cytokine signaling 3)
- SOS1 (SOS Ras/Rac guanine nucleotide exchange factor 1)
- SRF (serum response factor)
- STAT1 (signal transducer and activator of transcription 1)
- STAT3 (signal transducer and activator of transcription 3)
- STAT5A (signal transducer and activator of transcription 5A)
- STAT5B (signal transducer and activator of transcription 5B)

Gene set: Growth hormone receptor signaling
